axonal transport (GO:0098930)
Drosophila melanogaster, FlyEnrichr library GO Biological Process 2018

Set type: genes annotated to a Gene Ontology biological process

Genes (23):
- Aplip1 (APPL-interacting protein 1)
- Arp1 (Actin-related protein 1)
- CG42837 (uncharacterized protein)
- DCTN1-p150 (Dynactin 1, p150 subunit)
- DCTN2-p50 (Dynactin 2, p50 subunit)
- DCTN5-p25 (Dynactin 5, p25 subunit)
- Dhc62B (Dynein heavy chain at 62B)
- Dhc64C (Dynein heavy chain 64C)
- Dlc90F (Dynein light chain 90F)
- fh (frataxin)
- Fmr1 (Fragile X messenger ribonucleoprotein 1)
- Kap3 (Kinesin associated protein 3)
- Klp64D (Kinesin-like protein at 64D)
- Klp68D (Kinesin-like protein at 68D)
- Lis-1 (Lissencephaly-1)
- Marf (Mitochondrial assembly regulatory factor)
- milt (milton)
- Miro (Mitochondrial Rho)
- pk (prickle)
- PolG1 (DNA polymerase gamma subunit 1)
- PolG2 (DNA polymerase gamma subunit 2)
- Rab1 (Rab1)
- unc-104 (uncoordinated-104)
